transferase activity
Escherichia coli K-12, Gene Ontology annotations

Catalysis of the transfer of a group, e.g. a methyl group, glycosyl group, acyl group, phosphorus-containing, or other groups, from one compound (generally regarded as the donor) to another compound (generally regarded as the acceptor). Transferase is the systematic name for any enzyme of EC class 2.

Identifier: GO:0016740
Parent terms: is a catalytic activity
Child terms with annotated genes: transferase activity, transferring one-carbon groups (82); transketolase or transaldolase activity (11); acyltransferase activity (86); glycosyltransferase activity (67); transferase activity, transferring alkyl or aryl (other than methyl) groups (41); transferase activity, transferring nitrogenous groups (24); transferase activity, transferring phosphorus-containing groups (290); transferase activity, transferring sulphur-containing groups (30); selenotransferase activity (2); molybdopterin molybdotransferase activity (1); tRNA 5-taurinomethyluridine synthase activity (1)
Aspect: molecular function
Further genes annotated only to more specific terms: 589
Evidence codes: IBA biological aspect of ancestor; IDA direct assay; IEA electronic annotation; TAS traceable author statement

Genes annotated directly (11):
- cysK (cysteine synthase A): enables, IDA PMID:338862
- waaA (KDO transferase): enables, IDA PMID:1577828; IDA PMID:2651435; IEA; IBA
- yaiP (putative glucosyltransferase): enables, IBA
- opgB (phosphoglycerol transferase I): enables, IBA
- dhaL (dihydroxyacetone kinase subunit L): contributes to, IDA PMID:11350937
- lpxL (lauroyl acyltransferase): enables, IDA PMID:18656959; IDA PMID:8662613; IEA
- acpS (holo-): enables, TAS PMID:7559576
- paaJ (beta-ketoadipyl-CoA thiolase): enables, IDA PMID:17259607
- lipB (lipoyl(octanoyl) transferase): enables, IDA PMID:12591875
- pgaC (poly-N-acetyl-D-glucosamine synthase subunit PgaC): enables, IBA
- ftp (FAD:protein FMN transferase): enables, IDA PMID:26626129; IBA; IEA

Genes annotated directly: enables, IEA (31):
ldtD, maa, lpxP, fabD, rimO, rplB, cysE, arnT, kptA, rffM, mnmA, dpaA, lpxD, miaB, lacA, wcaB, queA, scpC, ldtA, lpxA, ldtC, ldtB, hisC, dapD, kbl,
ppsA, lpxM, glmU, wcaF, ldtE, bioF
